microRNA: mmu-miR-7210-5p
Species: Mus musculus
Database: DIANA-TarBase v9

Targets supported by HITS-CLIP (9):
- Akap13 (A kinase anchor protein 13)
- Ccnd1 (cyclin D1)
- Ccny (cyclin Y)
- Mcl1 (myeloid cell leukemia sequence 1)
- Mdn1 (midasin AAA ATPase 1)
- Pdk1 (pyruvate dehydrogenase kinase, isoenzyme 1)
- Pmm2 (phosphomannomutase 2)
- Smarca4 (SWI/SNF related, matrix associated, actin dependent regulator of chromatin, subfamily a, member 4)
- Srrm2 (serine/arginine repetitive matrix 2)
